RPP40
Homo sapiens, miEAA, miRTarBase mature

microRNAs (16):
hsa-miR-623 hsa-miR-4282 hsa-miR-4755-5p hsa-miR-548b-3p hsa-miR-211-5p hsa-miR-520d-5p hsa-miR-3613-3p hsa-miR-3658 hsa-miR-1-3p hsa-miR-204-5p hsa-miR-4511 hsa-miR-4446-5p hsa-miR-5006-3p hsa-miR-30a-5p hsa-miR-6832-3p hsa-miR-524-5p
